# NME/NM23 family (NME)

Organism: Homo sapiens
Source: HGNC gene groups

References: PMID:19852809.

Members (9):
- NME1 (NME/NM23 nucleoside diphosphate kinase 1)
- NME2 (NME/NM23 nucleoside diphosphate kinase 2)
- NME3 (NME/NM23 nucleoside diphosphate kinase 3)
- NME4 (NME/NM23 nucleoside diphosphate kinase 4)
- NME5 (NME/NM23 family member 5)
- NME6 (NME/NM23 nucleoside diphosphate kinase 6)
- NME7 (NME/NM23 family member 7)
- NME8 (NME/NM23 family member 8)
- NME9 (NME/NM23 family member 9)

Identifier: HGNC group 961
